leucoplast
Homo sapiens, Harmonizome dataset COMPARTMENTS Text-mining Protein Localization Evidence Scores

A colorless plastid involved in the synthesis of monoterpenes. (Gene Ontology, GO_0009516)

Set type: cellular component
Association: protein-cellular component associations from automated text-mining of biomedical literature
Measurement: association by text-mining

Genes (14):
PKLR, PKM, PCK1, PCK2, VARS1, ATP5F1E, IL2RG, ME1, PGM1, DECR1, PAFAH1B1, DHFR, MGAM, HK1
